Organism: Homo sapiens
Source: PathWhiz, Enrichment Map gene sets

Genes (10):
- CYP3A4 (cytochrome P450 family 3 subfamily A member 4)
- CYP3A5 (cytochrome P450 family 3 subfamily A member 5)
- SULT1A1 (sulfotransferase family 1A member 1)
- UGT1A4 (UDP glucuronosyltransferase family 1 member A4)
- ESR1 (estrogen receptor 1)
- FMO1 (flavin containing dimethylaniline monoxygenase 1)
- UGT1A10 (UDP glucuronosyltransferase family 1 member A10)
- CYP2D6 (cytochrome P450 family 2 subfamily D member 6 (gene/pseudogene))
- FMO3 (flavin containing dimethylaniline monoxygenase 3)
- CYP2B6 (cytochrome P450 family 2 subfamily B member 6)

Pathway: Tamoxifen Metabolism Pathway
Identifier: PW000582
